exostosis
Homo sapiens, Harmonizome dataset DISEASES Text-mining Gene-Disease Association Evidence Scores

A hyperostosis that involves formation of new bone on the surface of preexisting bone. (Human Disease Ontology, DOID_203)

Set type: disease
Association: gene-disease associations from automated text-mining of biomedical literature
Measurement: association by text-mining

Genes (77):
- EXT1 (exostosin glycosyltransferase 1)
- EXT2 (exostosin glycosyltransferase 2)
- EXTL2 (exostosin like glycosyltransferase 2)
- EXTL1 (exostosin like glycosyltransferase 1)
- TRPS1 (transcriptional repressor GATA binding 1)
- COL12A1 (collagen type XII alpha 1 chain)
- EXTL3 (exostosin like glycosyltransferase 3)
- GALNT5 (polypeptide N-acetylgalactosaminyltransferase 5)
- MMP12 (matrix metallopeptidase 12)
- UTP15 (UTP15 small subunit processome component)
- IHH (Indian hedgehog signaling molecule)
- IRS4 (insulin receptor substrate 4)
- FAM20B (FAM20B glycosaminoglycan xylosylkinase)
- ETHE1 (ETHE1 persulfide dioxygenase)
- SDC2 (syndecan 2)
- ANKLE1 (ankyrin repeat and LEM domain containing 1)
- A4GNT (alpha-1,4-N-acetylglucosaminyltransferase)
- BMP1 (bone morphogenetic protein 1)
- RAD21 (RAD21 cohesin complex component)
- KCNQ3 (potassium voltage-gated channel subfamily Q member 3)
- DCAF7 (DDB1 and CUL4 associated factor 7)
- GALNT12 (polypeptide N-acetylgalactosaminyltransferase 12)
- FAXDC2 (fatty acid hydroxylase domain containing 2)
- PHEX (phosphate regulating endopeptidase X-linked)
- EIF3H (eukaryotic translation initiation factor 3 subunit H)
- DMP1 (dentin matrix acidic phosphoprotein 1)
- MRO (maestro)
- SDC3 (syndecan 3)
- HAPLN1 (hyaluronan and proteoglycan link protein 1)
- ONECUT3 (one cut homeobox 3)
- GCNT4 (glucosaminyl (N-acetyl) transferase 4)
- LEMD3 (LEM domain containing 3)
- PTER (phosphotriesterase related)
- ANXA13 (annexin A13)
- ALX4 (ALX homeobox 4)
- A4GALT (alpha 1,4-galactosyltransferase (P1PK blood group))
- GCNT1 (glucosaminyl (N-acetyl) transferase 1)
- NT5C2 (5'-nucleotidase, cytosolic II)
- PTPN11 (protein tyrosine phosphatase non-receptor type 11)
- GPC1 (glypican 1)
- HAS3 (hyaluronan synthase 3)
- TMTC1 (transmembrane O-mannosyltransferase targeting cadherins 1)
- WNT11 (Wnt family member 11)
- CHPF (chondroitin polymerizing factor)
- FGF9 (fibroblast growth factor 9)
- FGF23 (fibroblast growth factor 23)
- GCNT2 (glucosaminyl (N-acetyl) transferase 2 (I blood group))
- SCAI (suppressor of cancer cell invasion)
- NCOA1 (nuclear receptor coactivator 1)
- FES (FES proto-oncogene, tyrosine kinase)
- CXADR (CXADR cell adhesion molecule)
- HAS2 (hyaluronan synthase 2)
- HHAT (hedgehog acyltransferase)
- BMP4 (bone morphogenetic protein 4)
- CSMD3 (CUB and Sushi multiple domains 3)
- FGFR3 (fibroblast growth factor receptor 3)
- TRAF3 (TNF receptor associated factor 3)
- RFXANK (regulatory factor X associated ankyrin containing protein)
- GLI3 (GLI family zinc finger 3)
- ENPP2 (ectonucleotide pyrophosphatase/phosphodiesterase 2)
- FGF8 (fibroblast growth factor 8)
- WNT1 (Wnt family member 1)
- CARD17P (caspase recruitment domain family member 17, pseudogene)
- SHH (sonic hedgehog signaling molecule)
- MGAT5 (alpha-1,6-mannosylglycoprotein 6-beta-N-acetylglucosaminyltransferase)
- HSF4 (heat shock transcription factor 4)
- COL4A5 (collagen type IV alpha 5 chain)
- ADCYAP1 (adenylate cyclase activating polypeptide 1)
- HNMT (histamine N-methyltransferase)
- HAS1 (hyaluronan synthase 1)
- APPL1 (adaptor protein, phosphotyrosine interacting with PH domain and leucine zipper 1)
- CYP11B2 (cytochrome P450 family 11 subfamily B member 2)
- TG (thyroglobulin)
- CRP (C-reactive protein)
- PTHLH (parathyroid hormone like hormone)
- HPSE (heparanase)
- TNFRSF11B (TNF receptor superfamily member 11b)
